Y-79_cell
Homo sapiens, Enrichr library Jensen TISSUES

Set type: genes or proteins expressed in a tissue or cell type
Resource: http://tissues.jensenlab.org/

Genes (12):
- RBP3 (retinol binding protein 3)
- ABCF3 (ATP binding cassette subfamily F member 3)
- PDE6G (phosphodiesterase 6G)
- ELK1 (ETS transcription factor ELK1)
- MIR4674 (microRNA 4674)
- HSA-MIR-885-3P
- PDE6A (phosphodiesterase 6A)
- ASMT (acetylserotonin O-methyltransferase)
- MIR4437 (microRNA 4437)
- GRK3 (G protein-coupled receptor kinase 3)
- TRHDE (thyrotropin releasing hormone degrading enzyme)
- ABCF1 (ATP binding cassette subfamily F member 1)
